GO term: proline dehydrogenase activity
Species: Homo sapiens
Database: Gene Ontology annotations
Description: Catalysis of the reaction: L-proline + a quinone = (S)-1-pyrroline-5-carboxylate + a quinol + H+.
Identifier: GO:0004657
Synonyms: proline oxidase activity
Parent terms: is a oxidoreductase activity, acting on the CH-NH group of donors, quinone or similar compound as acceptor
Aspect: molecular function
Evidence codes: EXP inferred from experiment; IBA biological aspect of ancestor; IDA direct assay; IEA electronic annotation; TAS traceable author statement

Genes annotated directly (3):
- A0AAG2SXN7: enables, IEA
- PRODH (proline dehydrogenase 1): enables, TAS PMID:10192398; IDA PMID:15662599; IEA; IBA
- PRODH2 (proline dehydrogenase 2): enables, EXP PMID:25697095; TAS; IEA
